Gene set: TG(20:2n6/22:4(7Z,10Z,13Z,16Z)/18:3(9Z,12Z,15Z))
Species: Homo sapiens
Database: Harmonizome dataset HMDB Metabolites of Enzymes
Link: http://www.hmdb.ca/metabolites/HMDB53543
Set type: metabolite
Association: protein-metabolite associations by manual literature curation
Measurement: association by literature curation

Genes (34):
- APOA1 (apolipoprotein A1)
- APOA4 (apolipoprotein A4)
- APOA5 (apolipoprotein A5)
- APOB (apolipoprotein B)
- APOC3 (apolipoprotein C3)
- APOE (apolipoprotein E)
- CD36 (CD36 molecule (CD36 blood group))
- CEL (carboxyl ester lipase)
- CES1 (carboxylesterase 1)
- CETP (cholesteryl ester transfer protein)
- CPT1A (carnitine palmitoyltransferase 1A)
- CPT1B (carnitine palmitoyltransferase 1B)
- CPT2 (carnitine palmitoyltransferase 2)
- DGAT1 (diacylglycerol O-acyltransferase 1)
- DGAT2 (diacylglycerol O-acyltransferase 2)
- LIPA (lipase A, lysosomal acid type)
- LIPC (lipase C, hepatic type)
- LIPE (lipase E, hormone sensitive type)
- LIPF (lipase F, gastric type)
- LIPG (lipase G, endothelial type)
- LPL (lipoprotein lipase)
- MGLL (monoglyceride lipase)
- MOGAT1 (monoacylglycerol O-acyltransferase 1)
- MOGAT2 (monoacylglycerol O-acyltransferase 2)
- MOGAT3 (monoacylglycerol O-acyltransferase 3)
- MTTP (microsomal triglyceride transfer protein)
- P4HB (prolyl 4-hydroxylase subunit beta)
- PLB1 (phospholipase B1)
- PNLIP (pancreatic lipase)
- PNLIPRP1 (pancreatic lipase related protein 1)
- PNLIPRP2 (pancreatic lipase related protein 2 (gene/pseudogene))
- PNPLA3 (patatin like domain 3, 1-acylglycerol-3-phosphate O-acyltransferase)
- PNPLA4 (patatin like domain 4, phospholipase and triacylglycerol lipase)
- SLC27A1 (solute carrier family 27 member 1)
